Organism: Drosophila melanogaster
Source: FlyEnrichr library GO Biological Process GeneRIF Predicted zscore
Set type: genes predicted for the term from their co-expression with genes already linked to it

Genes (14):
Psi Cbp80 Prp40 gro jumu Tollo jing Wnt5 pod1 Inx2 pzg CtBP Ino80 Lam

Gene list: regulation of signal transduction (GO:0009966)
